SFPQ (splicing factor proline and glutamine rich)
Homo sapiens, TFLink, small-scale evidence

Targets (6):
- EPHX1 (epoxide hydrolase 1): chromatin immunoprecipitation assay, inferred by curator [GTRD, IntAct_via_DoRothEA]; PMID 24234451, 27924024, 23714182
- STAT6 (signal transducer and activator of transcription 6): chromatin immunoprecipitation assay, inferred by curator [GTRD, TRRUST]; PMID 21106524, 29087512, 27924024
- CXCL8 (C-X-C motif chemokine ligand 8): inferred by curator [TRRUST]; PMID 24507715, 29087512
- TH (tyrosine hydroxylase): inferred by curator [TRRUST]; PMID 29087512, 16731528
- ADARB2 (adenosine deaminase RNA specific B2 (inactive)): chromatin immunoprecipitation assay, inferred by curator [GTRD, TRRUST]; PMID 24173718, 29087512, 27924024
- DNAAF4 (dynein axonemal assembly factor 4): inferred by curator [TRRUST]; PMID 29087512, 18445785
